Compounds and their targets, DGIdb
Organism: Homo sapiens
Each line gives the genes, then the name.

IRAK1 (TTD); IRAK4 (TTD) -> Pyrazolopyrimidine and thienopyrimidine amide derivative 2
IRAK1 (TTD); IRAK4 (TTD) -> Indazoletriazolephenyl derivative 2
IRAK1 (inhibitor; GuideToPharmacology); IRAK4 (inhibitor; GuideToPharmacology) -> IRAK-1/4 INHIBITOR
IRAK1 (inhibitor; GuideToPharmacology); IRAK4 (inhibitor; GuideToPharmacology) -> COMPOUND 1 [WO2012007375]
IRAK1 (inhibitor; GuideToPharmacology); IRAK4 (inhibitor; GuideToPharmacology) -> COMPOUND 7 [WO2012007375]
IRAK3 (inhibitor; GuideToPharmacology) -> IRAK3 PROTAC 23
IRAK4 (GuideToPharmacology) -> ZOMIRADOMIDE
IRAK4 (TTD) -> Amidopyrazole derivative 3
IRAK4 (TTD) -> Macrolactam derivative 1
IRAK4 (TTD) -> Macrolactam derivative 2
IRAK4 (TTD) -> Macrolactam derivative 3
IRAK4 (TTD) -> Fused benzoheterocycle amide derivative 2
IRAK4 (TTD) -> Indazole amide derivative 1
IRAK4 (TTD) -> Macrolactam derivative 4
IRAK4 (TTD) -> Pyrazole N-1 aryl and heteroaryl derivative 1
IRAK4 (TTD) -> Amidopyrazole derivative 1
IRAK4 (TTD) -> Amidopyrazole derivative 4
IRAK4 (TTD) -> Amidopyrazole derivative 6
IRAK4 (TTD) -> Indazole amide derivative 2
IRAK4 (TTD) -> Amidopyrazole derivative 2
IRAK4 (TTD) -> Amidopyrazole derivative 5
IRAK4 (TTD) -> Diaminopyridine analog 4
IRAK4 (TTD) -> Diaminopyridine analog 5
IRAK4 (TTD) -> Fused benzoheterocycle amide derivative 1
IRAK4 (inhibitor; ChEMBL, GuideToPharmacology) -> ZIMLOVISERTIB
IRAK4 (inhibitor; GuideToPharmacology) -> GLPG2534
IRAK4 (inhibitor; GuideToPharmacology) -> ND-2158
IRAK4 (inhibitor; GuideToPharmacology) -> ND-2110
IRAK4 (inhibitor; GuideToPharmacology) -> IRAK4 INHIBITOR RAC-45 [PMID: 18501603]
IRAK4 (inhibitor; GuideToPharmacology) -> PF-06426779
IRAK4 (inhibitor; GuideToPharmacology) -> EDECESERTIB
IRAK4 (inhibitor; GuideToPharmacology) -> IRAK4 INHIBITOR 4B [PMID: 18474425]
IRAK4 (inhibitor; GuideToPharmacology, TTD) -> ZABEDOSERTIB
IRAK4 (inhibitor; GuideToPharmacology, TTD) -> EMAVUSERTIB
IRS1 (TdgClinicalTrial) -> AGANIRSEN
IRS2 (CIViC); KRAS (CIViC) -> DUAL IGF-1R/INSR INHIBITOR BMS-754807
ITGA1 (TdgClinicalTrial); ITGB1 (TdgClinicalTrial) -> SAN-300
ITGA2 (TTD) -> E-7820
ITGA2 (inhibitor; ChEMBL) -> VATELIZUMAB
ITGA2B (inhibitor; ChEMBL); ITGB3 (inhibitor; ChEMBL) -> ZALUNFIBAN
